# PMC3781103-pone.0074993.s004.xlsx-231 Pc Vs HER-2 DOWN-Unnamed 1

Organism: Homo sapiens
Source: Enrichr library Rummagene signatures
Set type: gene sets mined from supplementary tables of open-access papers
Resource: https://rummagene.com/

Labelled down (294):
EIF3E SRGAP1 DGAT2 ATP6V1C1 RGMB NLGN1 NEO1 KIF16B CLDN1 ZCCHC17 ARMCX2 INTS9 RBIS RNF125 RPF1 KYNU EMP1 PDGFRL DPYSL2 IFIT2 TSPAN1 PLLP TNFRSF10B TRIT1 GPR137B
MYO5C SHISA2 EVI2B ZZZ3 AFF3 DLC1 SS18 LDOC1 ARL4C HLA-DRA DUSP4 NUP210 BNIP3L ELOA SAMD12 APBB1IP AHNAK2 RHOJ RIN2 CXCL11 UTP23 ANKRD13C HID1 DNAAF11 CCDC80
NAP1L3 TNFSF10 IGFBP1 GPX7 AGPAT5 PTGFRN OASL CAMK2N1 CLDN7 EPB41L4A GAREM1 SDHB PKIA ABI3BP XPO7 MMP3 SLAMF7 COMMD3 RRAGD PRSS23 ENPP4 FLRT2 REEP3 CDKL5 MUC1
RLF FUCA1 CYP24A1 TNFRSF10C PLXDC2 LTBP1 FGF5 ANXA10 UST SERPINA3 HOXB9 CLDN11 RGS2 B4GALT6 TMEM45B PDP1 CSGALNACT1 KCNS3 SMAD1 DMBT1 PTGES PSD3 SNRPD1 ADAMTS1 HLA-DMA
DHRS3 PRR16 DNAH11 ZDHHC2 STOM TMEM156 PCDHB2 RELN FIG4 FZD6 PLIN2 LPAR1 HLA-DOA MUSK IFIT1 PITPNC1 LAMA3 PBK SORL1 HTR1D ITGA2 CTSB CYB5R2 LOX ALG6
SMIM12 EXOSC2 NECAP2 DNAJC16 CCNL2 PPP2R2A TMPRSS2 TACSTD2 TNFRSF11A PTGS2 GCKR GPRC5A INTS10 PPP2CB CCL28 IFIT1B SAT1 SLC7A2 GNA15 RPL28 HSPA12A BDKRB1 SPDEF MTRES1 HAS2
ELAPOR2 PARM1 GTF2B LEF1 AK9 PCDHB3 MCPH1 HEATR1 MTMR9 FBXO32 XK TSPAN8 LURAP1L CFB SERPIND1 CTH FAM167A IDO1 PDE7B SEMA3A UTP11 FOLR1 SLC16A2 OSMR MMP1
TNFRSF11B ALDH1A3 CNTNAP1 TC2N PLOD2 AP1S3 CA9 PAPPA GADD45A DOCK5 ADGRF1 CD24 PLAT BCL2A1 POLR2K SFR1 TRIM29 PNMA2 F2RL2 NDP DTNA NOG RPL27A ROBO1 E2F5
RPL11 NUPR1 IFIT3 TSPAN13 SH2D4A WASF3 ELP3 CCND2 NDRG2 SLC14A1 ISYNA1 GSDMC TCP11L2 NR3C2 TOE1 TNFRSF10D CHRDL1 ELOVL1 ASAH1 GNL2 MYO1D KLHL24 AGR2 TBC1D8 CLTRN
IL18 CCL2 MGST1 CMPK1 FST SCP2 LCN2 GDF15 PTP4A2 CAMK1D ENTPD4 NTN4 EHF ERRFI1 UBASH3B IFTAP ARAP2 DLG1 MAL2 TM4SF1 ODC1 CDCA2 ADGRF5 AK5 EDN1
FMO3 PDZK1IP1 CNOT7 ADGRL2 PIK3R3 CPA4 CFH DUSP1 PSTPIP2 TNFRSF10A ANGPTL4 RNF128 COA7 CD74 ANKRD29 COX6C RAB27B SPRY1 PRDM1 CACHD1 ENTPD3 IL24 TMEM69 TMC5 ZRANB2
USP24 PPP2R2C HMBOX1 POLR3D CZIB ZNF521 SARAF DSC2 IRAK3 LPXN NRK PFDN4 SCNN1A SRGN SLC4A7 SLC25A37 TUSC3 SLC4A4 RNASE1

Study: PMC3781103
